# recurrent skin infections

Organism: Homo sapiens
Source: Harmonizome dataset HPO Gene-Disease Associations
Set type: phenotype
Association: gene-phenotype associations by mapping disease genes to disease phenotypes
Measurement: association by data aggregation

Infections of the skin that happen multiple times. (Human Phenotype Ontology, HP_0001581)

Genes (30):
- AIRE (autoimmune regulator)
- BTD (biotinidase)
- BTK (Bruton tyrosine kinase)
- CARD9 (caspase recruitment domain family member 9)
- CFI (complement factor I)
- CHST14 (carbohydrate sulfotransferase 14)
- CIITA (class II major histocompatibility complex transactivator)
- CLEC7A (C-type lectin domain containing 7A)
- CTSC (cathepsin C)
- CYBA (cytochrome b-245 alpha chain)
- CYBB (cytochrome b-245 beta chain)
- DSG1 (desmoglein 1)
- EPG5 (ectopic P-granules 5 autophagy tethering factor)
- GJB2 (gap junction protein beta 2)
- GJC2 (gap junction protein gamma 2)
- IL10RA (interleukin 10 receptor subunit alpha)
- IL17F (interleukin 17F)
- IL17RA (interleukin 17 receptor A)
- IL2RG (interleukin 2 receptor subunit gamma)
- LYST (lysosomal trafficking regulator)
- MNX1 (motor neuron and pancreas homeobox 1)
- NCF1 (neutrophil cytosolic factor 1)
- NCF2 (neutrophil cytosolic factor 2)
- PSEN1 (presenilin 1)
- PSENEN (presenilin enhancer, gamma-secretase subunit)
- PSTPIP1 (proline-serine-threonine phosphatase interacting protein 1)
- RFX5 (regulatory factor X5)
- RFXANK (regulatory factor X associated ankyrin containing protein)
- RFXAP (regulatory factor X associated protein)
- STAT1 (signal transducer and activator of transcription 1)

Link: http://compbio.charite.de/hpoweb/showterm?id=HP:0001581
